focal segmental glomerulosclerosis 7
Rattus norvegicus, Alliance of Genome Resources disease annotations

A focal segmental glomerulosclerosis that has material basis in an autosomal dominant mutation of the PAX2 gene on chromosome 10q24.31.

Identifier: DOID:0111132
Synonyms: FSGS7
Parent terms: is a autosomal dominant disease; is a focal segmental glomerulosclerosis
Evidence codes: IEA electronic annotation

Associated genes (1):
- Pax2 (paired box 2): implicated via orthology, IEA based on PAX2 (Hsa)
